# Recurrent viral upper respiratory tract infections

Organism: Homo sapiens
Source: Human Phenotype Ontology gene annotations

An increased susceptibility to viral upper respiratory tract infections as manifested by a history of recurrent viral upper respiratory tract infections (otitis, sinusitis, pharyngitis, tonsillitis).

Genes with this phenotype in their diseases (4):
- FCGR3A (Fc gamma receptor IIIa): autosomal recessive primary immunodeficiency with defective spontaneous natural killer cell cytotoxicity (OMIM:615707, 1/1)
- IFIH1 (interferon induced with helicase C domain 1): immunodeficiency 95 (OMIM:619773, 1/1)
- ITPR3 (inositol 1,4,5-trisphosphate receptor type 3): immunodeficiency 133 (OMIM:621254, 1/1)
- NFKB2 (nuclear factor kappa B subunit 2): immunodeficiency, common variable, 10 (OMIM:615577, 4/4)

Identifier: HP:0033166
Parent terms: is a Recurrent upper respiratory tract infections; is a Recurrent viral infections
